first pharyngeal arch hypoplasia
Mus musculus, Mouse Genome Informatics, Mammalian Phenotype annotations of single-gene genotypes

decrease in the number of normal cells in normal arrangement in the first pharyngeal arch, typically resulting in decreased size

Identifier: MP:0013267
Synonyms: first branchial arch hypoplasia; hypoplastic first pharyngeal arch
Parent terms: is a pharyngeal arch hypoplasia; is a small first pharyngeal arch

Genes whose perturbation gives this phenotype (4):
- Gng5 (G protein subunit gamma 5): Gng5<tm1.1Rbs>/Gng5<tm1.1Rbs> PMID:24599258
- Tcof1 (treacle ribosome biogenesis factor 1): Tcof1<tm1Mjd>/Tcof1<+> PMID:10888597
- Mycn (Mycn proto-oncogene, bHLH transcription factor): Mycn<tm1Par>/Mycn<tm1Par> PMID:1459449
- Stk11 (serine/threonine kinase 11): Stk11<tm1Tpm>/Stk11<tm1Tpm> PMID:11509733; Stk11<tm2.1Tpm>/Stk11<tm2.1Tpm> PMID:11509733
